abolished protein localization to mitotic spindle
Schizosaccharomyces pombe, PomBase single-locus phenotype annotations

A cell phenotype observed in the vegetative growth phase of the life cycle in which the localization of a protein to the mitotic spindle does not occur.

Identifier: FYPO:0003186
Synonyms: protein localisation to mitotic spindle abolished; protein localization to mitotic spindle abolished; protein localization to spindle abolished during vegetative growth
Parent terms: is a abolished protein localization during vegetative growth; is a abnormal protein localization to mitotic spindle
Child terms with annotated genes: abolished protein localization to mitotic spindle during mitosis (8)

Genes whose perturbation gives this phenotype (8):
- peg1 (CLASP family microtubule-associated protein): cls1-28 (amino_acid_mutation, Not assayed or wild type, cell growth assay) PMID:31615768
- klp6 (kinesin-8 family plus-end directed microtubule motor Klp6): klp6delta (deletion, microscopy) PMID:18799626
- dis1 (TOG/XMAP215 microtubule plus end tracking polymerase Dis1): dis1-C (partial_amino_acid_deletion, Not assayed or wild type, microscopy) PMID:9078390; dis1-Spe (partial_amino_acid_deletion, Not assayed or wild type, microscopy) PMID:9078390
- klp5 (kinesin-8 family plus-end directed microtubule motor Klp5): klp5delta (deletion, microscopy) PMID:18799626
- ask1 (DASH complex subunit Ask1): ask1delta (deletion, microscopy) PMID:16079914
- alp7 (kinetochore-associated protein Alp7): alp7-N(1-218) (partial_amino_acid_deletion, Not assayed or wild type, microscopy) PMID:14742702; alp7delta (deletion, microscopy) PMID:14742702
- dad2 (DASH complex subunit Dad2): dad2delta (deletion, microscopy) PMID:16079914
- alp14 (microtubule polymerase alp14): alp14delta (deletion, microscopy) PMID:14742702

Further genes annotated to more specific terms (7):
- rad21 (mitotic cohesin complex non-SMC subunit Rad21)
- ase1 (antiparallel microtubule cross-linking factor Ase1)
- cut7 (kinesin-5 family plus-end directed microtubule motor, bimC subfamily Cut7)
- cut1 (separase)
- clp1 (Cdc14 family protein phosphatase Clp1)
- mis4 (adherin Mis4)
- bir1 (survivin Bir1)
